# intellectual developmental disorder, autosomal dominant 68

Organism: Homo sapiens
Source: GenCC gene-disease validity submissions

Genes (1):
- KMT2B (lysine methyltransferase 2B): limited (unknown, Labcorp Genetics (formerly Invitae)) PMID:25405613

Identifier: MONDO:0030969
